Relations of Homo sapiens ICAM4 in curated interaction databases, through Pathway Commons

ICAM4 interacts with ANKRD28 (BioGRID) [PMID 33961781]; AQP1 (IntAct) [PMID 23219802]; ASS1 (BioGRID) [PMID 33961781]; ATE1 (BioGRID) [PMID 33961781]; ATP2B4 (IntAct) [PMID 23219802]; BCAM (IntAct) [PMID 23219802]; C1QTNF7 (BioGRID) [PMID 33961781]; CCL3 (BioGRID) [PMID 33961781]; CD47 (IntAct) [PMID 23219802]; CDH16 (BioGRID) [PMID 33961781]; CHRNA4 (BioGRID) [PMID 33961781]; CHRNB2 (BioGRID) [PMID 33961781]; CHRNB4 (BioGRID) [PMID 33961781]; CHRNE (BioGRID) [PMID 33961781]; CREB3 (IntAct/BioGRID) [PMID 21516116]; CYSRT1 (IntAct/BioGRID) [PMID 32296183]; DPH1 (BioGRID) [PMID 33961781]; DPH2 (BioGRID) [PMID 33961781]; DPP8 (BioGRID) [PMID 33961781]; EPB42 (IntAct) [PMID 23219802]; FBXO6 (BioGRID) [PMID 22268729]; FLOT1 (IntAct) [PMID 23219802]; FLOT2 (IntAct) [PMID 23219802]; FRAS1 (BioGRID) [PMID 33961781]; HFE (BioGRID) [PMID 33961781].
ICAM4 interacts with HSPA5 (BioGRID) [PMID 33961781]; IGHG1 (IntAct) [PMID 15174051]; ITGA4 (HPRD) [PMID 11435317]; ITGAM (HPRD) [PMID 10846180]; ITGAV (HPRD) [PMID 11435317]; ITGB1 (HPRD) [PMID 11435317]; ITGB2 (HPRD) [PMID 10846180]; ITGB5 (HPRD) [PMID 11435317]; KLHL15 (BioGRID) [PMID 33961781]; KRT31 (IntAct/BioGRID) [PMID 25416956, 32296183]; KRT34 (IntAct/BioGRID) [PMID 32296183]; MPPE1 (IntAct/BioGRID) [PMID 28514442, 33961781]; MTUS2 (IntAct/BioGRID) [PMID 32296183]; MYCBP2 (BioGRID) [PMID 33961781]; NBPF19 (BioGRID) [PMID 32296183]; NGLY1 (BioGRID) [PMID 33961781]; NHLRC3 (BioGRID) [PMID 33961781]; NOTCH2NLA (IntAct/BioGRID) [PMID 25416956, 32296183]; NOTCH2NLC (IntAct) [PMID 32296183]; PDGFRA (BioGRID) [PMID 33961781]; PPP6R3 (BioGRID) [PMID 33961781]; RHAG (HPRD) [PMID 8563755]; SCN4A (BioGRID) [PMID 33961781]; SLC14A1 (IntAct) [PMID 23219802]; SLC29A1 (IntAct) [PMID 23219802].
ICAM4 interacts with SLC2A1 (IntAct) [PMID 23219802]; SLC40A1 (IntAct) [PMID 23219802]; SLC4A1 (IntAct) [PMID 23219802]; SLC5A4 (BioGRID) [PMID 33961781]; SORL1 (BioGRID) [PMID 33961781]; SPTA1 (IntAct) [PMID 23219802]; SPTB (IntAct) [PMID 23219802]; STOM (IntAct) [PMID 23219802]; TMEM106B (BioGRID) [PMID 33961781]; TOP3A (BioGRID) [PMID 33961781]; TSEN2 (BioGRID) [PMID 33961781]; ZZEF1 (BioGRID) [PMID 33961781].
ICAM4 is in a complex with ITGA2B (CORUM) [PMID 12477717]; ITGAV (CORUM) [PMID 11435317]; ITGB3 (CORUM) [PMID 12477717]; ITGB5 (CORUM) [PMID 11435317].